Organism: Homo sapiens
Source: DisGeNET, all sources
Class: Neoplastic Process

Score 0.3 or more (8):
- IDH2 (isocitrate dehydrogenase (NADP(+)) 2)
- IDH1 (isocitrate dehydrogenase (NADP(+)) 1)
- POT1 (protection of telomeres 1)
- DTX1 (deltex E3 ubiquitin ligase 1)
- GDNF (glial cell derived neurotrophic factor)
- HES1 (hes family bHLH transcription factor 1)
- HEY1 (hes related family bHLH transcription factor with YRPW motif 1)
- GFOD3P (Gfo/Idh/MocA-like oxidoreductase domain containing 3, pseudogene)

Score 0.1 to 0.3 (7):
- CDKN2A (cyclin dependent kinase inhibitor 2A)
- EGFR (epidermal growth factor receptor)
- GFAP (glial fibrillary acidic protein)
- MGMT (O-6-methylguanine-DNA methyltransferase)
- TP53 (tumor protein p53)
- OLIG2 (oligodendrocyte transcription factor 2)
- CIC (capicua transcriptional repressor)

Score below 0.1, mostly text-mined (267):
FUBP1 ATRX PTEN TERT BRAF TP73 ARHGAP24 LOC110806263 CDKN2C MKI67 SYP MIB1 CAV1 PDGFRA INA H3P10 BCL2 CDKN2B FGFR1 IGFBP2 MBP CACNA1F CD44 CDK2 CDKN1B
KLF6 COX8A CSPG4 CTNNB1 DCX DES DSC3 GSTT1 HTC2 IL2 MDM2 MET NOS1 NOS2 NOTCH2 PIK3CA PTGS2 PTPRZ1 SST STAR CNTN2 VEGFA CIB1 BICRA AJAP1
KIAA1549 BCAN BEX2 OLIG1 MIR137 MIR409 ACLY ACTB ADCYAP1R1 ADM AKT1 ANXA1 APC BIRC5 ARHGDIA ASCL1 CCND1 BCL2L1 CA8 CA9 CD34 CD63 CDH1 CDK4 CFL1
CHI3L1 CNP MAP3K8 CPE CREB1 CSE1L DAP DAPK1 DFFB DMBT1 DNASE1 ATN1 DUSP2 DYRK1A EDNRB EMP3 ENO2 EPAS1 EPHB2 ERCC2 ETV4 EZH2 FGF2 FLT1 AFF2
FXN GLUL ARHGAP35 GSTM1 GSTP1 MSH6 H3-3A H3-3B HMGB1 HNRNPA1 HSPG2 TNC IL2RB IL13 ITGA2B KCNA5 STMN1 LGALS1 LGALS3 MCM6 CD99 MT-CO2 MMUT NF2 NKX2-2
NOTCH1 NPY PAX6 PCNA PDE3B PDGFA PEG3 PIK3CB PIK3CD PIK3CG PLG POU3F1 MAPK1 PSMA5 PTAFR PTPN6 RAC1 RASA1 RB1 REST S100A4 SDHB SLC1A1 SLC2A1 SLC9A1
SMARCA2 SMARCA4 SMARCB1 SNCB SOX2 SOX10 SULT1E1 AURKA SULT2A1 SYN1 THBS1 TIMP4 TNF TNR CRISP2 TYK2 TYROBP UBE2I UGT8 VIM ZAP70 PRDM2 BTG2 MAFK LHX3
ADAM12 H3C1 H3C4 H3C3 H3C6 H3C11 H3C8 H3C12 H3C10 H3C2 RAD54L CUL3 CNTNAP1 PSMG1 PTCH2 TSC22D1 H3C7 DIRAS3 GDF15 EEF1E1 RAB3D PRDX6 RGS6 RIMS2 MELK
LRIG2 AP5Z1 EDIL3 ZNF197 CCNO TUBB3 NDC80 MRPL28 MXD4 IGF2BP3 NES ARPP21 HPSE SUB1 MYT1L KIF1B PLCB1 RYBP LRIG1 CNTNAP2 LATS2 ANKRD1 GLS2 ARHGEF16 GPR162
NXT1 NOP53 NT5C FOXP3 WT1-AS ATRAID ATAD2B LAMTOR1 ATAD3A HES6 RTN4 GPR158 PARVG SOX17 DERL1 GEMIN7 MINDY3 PPP1R2C ATAD3B NKX6-2 SPZ1 MTDH NAPRT MAL2 CSMD2
TPPP2 SLC5A8 ZNF296 CITED4 PRSS55 TBATA ZAR1 TSPAN33 MIR134 XRCC6P5 MIR379 MIR487B HNRNPA1P10 MIR656 DUX4 H3P12 H3P9

Disease: oligodendroglioma
UMLS: C0028945
